# protein binding (part 14 of 15)

Organism: Arabidopsis thaliana
Source: Gene Ontology annotations
Aspect: molecular function
Further genes annotated only to more specific terms: 1285
Evidence codes: IDA direct assay; IPI physical interaction

Binding to a protein.

Genes annotated directly, continued:
- RIPK: enables, IPI with RIN4 PMID:21320696; IPI with AT3G07195, RIN4, AT5G48657 PMID:38358510
- SIRB: enables, IPI with UniProtKB:Q9M000 PMID:21798944; IPI with UniProtKB:Q9M000 PMID:32612234
- bHLH121: enables, IPI with bHLH115, bHLH34, bHLH104, ILR3 PMID:31776233; IPI with bHLH39 PMID:31776233; IPI with bHLH39 PMID:31776249
- AT1G80940: enables, IPI with HSL1 PMID:32612234; IPI with KIN10 PMID:40780176; IPI with ABAP1 PMID:40780176
- PSAD-2: enables, IPI with MYB73 PMID:32612234
- PGK1 (phosphoglycerate kinase 1): enables, IPI with FTSZ2-1 PMID:22823492; IPI with FTSZ2-2 PMID:22823492
- BSL2: enables, IPI with BSK8 PMID:24924143; IPI with BASL PMID:33941907
- AFH1: enables, IPI with FIP2 PMID:10929945
- CYCA1;1: enables, IPI with BON2 PMID:20706207; IPI with CHC1 PMID:20706207
- HAI1: enables, IPI with OST1 PMID:19805022; IPI with OST1 PMID:19955427; IPI with ROPGEF1 PMID:27192441; IPI with AT1G32530 PMID:31436880; 6 more
- MSI1: enables, IPI with MEA, FIE PMID:12970192; IPI with FIE PMID:12970192; IPI with EMF1 PMID:18281509; IPI with RBR1 PMID:18700816; 8 more
- AT4G22755: enables, IPI with ACBP1 (occurs in endoplasmic reticulum) PMID:29288621
- AT3G21810: enables, IPI with FHA2 PMID:28650476
- WRKY30: enables, IPI with WRKY54 PMID:22268143; IPI with WRKY70 PMID:22268143; IPI with WRKY53 PMID:22268143
- EMB1687: enables, IPI with GAF1 PMID:22509260
- AT2G25250: enables, IPI with MYB73 PMID:32612234
- PORA: enables, IPI with TOC33 PMID:15773849; IPI with OEP16-1 PMID:15773849; IPI with SEOa PMID:21798944; IPI with CDF1 PMID:25901327; 2 more
- AT5G23710 (DNA binding / DNA-directed RNA polymerase): enables, IPI with GDU3 PMID:32612234
- B ALPHA: enables, IPI with SIC PMID:26888284
- ATSBT5.2: enables, IPI with MYB30 PMID:27685353
- AT5G28900: enables, IPI with PYL4 PMID:32612234
- AT2G39725: enables, IPI with SDH2-1, AT5G06410, SDH2-2 PMID:35080330
- AT5G13590: enables, IPI with AT1G01260 PMID:38750356; IPI with TPL PMID:38750356
- bZIP52: enables, IPI with GRF10 PMID:33430325; IPI with AT3G05830 PMID:33430325
- ORC1B: enables, IPI with ABAP1 PMID:18818695
- RCE1 (RUB1 conjugating enzyme 1): enables, IPI with RBX1 PMID:12682009
- ARP5: enables, IPI with AT4G38495 PMID:31418686
- ATL5: enables, IPI with AT3G56510 PMID:37337822
- CIPK15: enables, IPI with COS1 PMID:32612234; IPI with CBL9 PMID:32612234; IPI with AT3G22810 PMID:32612234
- AT1G50280: enables, IPI with CUL3 PMID:29560577
- THE1: enables, IPI with ROPGEF4 PMID:28646554
- AT1G30580: enables, IPI with C2 PMID:23550829
- GRXS13: enables, IPI with AHBP-1B PMID:22207719
- WRKY75 (WRKY DNA-binding protein 75): enables, IPI with AT1G35560 PMID:32612234
- WAVE2: enables, IPI with BRK1 PMID:15534215; IPI with SPK1 PMID:17267444; IPI with BRK1 PMID:17267444
- PHOT1: enables, IPI with NPH3 PMID:10542152; IPI with PKS1 PMID:16777956; IPI with NPH3 PMID:16777956; IPI with GRF6 PMID:19524572; 3 more
- MYB4 (myb domain protein 4): enables, IPI with SAD2 PMID:17993626; IPI with CPL1 PMID:18541146
- AT1G21200: enables, IPI with INO PMID:28650476
- NAP1;4: enables, IPI with NAP1;3 PMID:19228338; IPI with NAP1;1 PMID:19228338; IPI with NAP1;2 PMID:19228338
- SK14: enables, IPI with EID1 (occurs in nucleus) PMID:16412087; IPI with DOR PMID:18835996; IPI with CPR1 PMID:19682297
- ATSDI1: enables, IPI with MYB28 PMID:27730214
- CPSUFE: enables, IPI with GRXS17 PMID:24203231
- PAT1: enables, IPI with AT5G07310 PMID:32612234
- CSD1: enables, IPI with DJ1A PMID:20406884
- BEH1: enables, IPI with ATSK12, FUS6, BIN2 PMID:37926922
- ADA2B: enables, IPI with CBF1 PMID:16603259; IPI with HAG1 PMID:16603259; IPI with HAG1 PMID:21798944; IPI with GBF6 PMID:24861440; 3 more
- TOM2A: enables, IPI with TOM2A PMID:12514139; IPI with TOM1 PMID:12514139
- AT4G25740: enables, IPI with CUC3 PMID:32612234
- bZIP23: enables, IPI with ZIP4 PMID:20479230; IPI with RCD1 PMID:27881680
- IAA12 (AUX/IAA transcriptional regulator family protein): enables, IPI with MP PMID:12101120; IPI with IAA16 PMID:21734647; IPI with IAA18 PMID:21734647; IPI with IAA19 PMID:21734647; 40 more
- SK19: enables, IPI with CPR1 PMID:19682297
- MRL7: enables, IPI with AT5G48470 PMID:24132784; IPI with FSD3 PMID:24132784; IPI with FSD2 PMID:24132784; IPI with TRX z PMID:24132784; 1 more
- SEP4: enables, IPI with TT16 PMID:16080001; IPI with UniProtKB:Q2NJQ2 PMID:24714165; IPI with AT5G41920 PMID:32612234; IPI with UniProtKB:Q2NJQ2 PMID:37965720
- PDV2: enables, IPI with ARC6 PMID:18812496; IPI with ARC6 PMID:28248291; IPI with ARC5 PMID:32005784
- HDA9: enables, IPI with AHL22 PMID:22442143; IPI with AT3G52250 PMID:27873573; IPI with WRKY53 PMID:27873573; IPI with AT3G52250 PMID:27930340; 2 more
- CIPK23 (CBL-interacting protein kinase 23): enables, IPI with CBL1 (occurs in plasma membrane) PMID:14730064; IPI with CBL9 (occurs in plasma membrane) PMID:14730064; IPI with CBL8 PMID:16814720; IPI with KT1 PMID:16814720; 17 more
- LEC1: enables, IPI with PRN PMID:17322342; IPI with ERF12 PMID:32612234; IPI with IAA34 PMID:32612234; IPI with ERF8 PMID:32612234
- GUN5: enables, IPI with CPN20 PMID:23783410
- UBP15: enables, IPI with DA1 PMID:24585836
- NRT1.1: enables, IPI with CIPK23 PMID:19766570; IPI with AT2G45820 PMID:31431511
- PRA8: enables, IPI with AGD6 PMID:32612234
- SKP2A: enables, IPI with CUL1 PMID:12468727; IPI with ATE2F2 PMID:12468727; IPI with SKP1 PMID:18036202; IPI with AT5G42190 PMID:18036202; 3 more
- AXL (AXR1-like protein): enables, IPI with ECR1 PMID:21311953; IPI with RUB1 PMID:21311953
- HD2C (histone deacetylase 2C): enables, IPI with DNMT2 PMID:20331964; IPI with FVE PMID:25600937; IPI with BRX PMID:32612234; IPI with AT3G52250 PMID:32732349; 1 more
- AT5G62200: enables, IPI with EULS3 PMID:26259197
- AT1G42960 (inner membrane localized protein): enables, IPI with AT1G08530 PMID:39489480; IPI with AT5G09995 PMID:39489480
- AT5G49770: enables, IPI with LRR XI-23 PMID:29320478; IPI with BAM3 PMID:29320478; IPI with AT3G24240 PMID:29320478; IPI with PRK4 PMID:29320478; 8 more
- MYB92: enables, IPI with ARABIDILLO-1 PMID:24902892
- VSR1: enables, IPI with AT5G11710 PMID:16905657; IPI with AT1G03890 PMID:40891502; IPI with AT2G28490 PMID:40891502; IPI with CRA1 PMID:40891502
- AT4G31430: enables, IPI with LINC1 PMID:24824484; IPI with LINC4 PMID:24824484
- SYP51: enables, IPI with SYP61 PMID:21798944
- CAM6: enables, IPI with ZWI PMID:10531384; IPI with UniProtKB:D3K0M2 PMID:17360592; IPI with HSP81-2 PMID:17360592; IPI with AT5G20810 PMID:17360592; 4 more
- AT1G53790 (F-box and associated interaction domains-containing protein): enables, IPI with SKP1 PMID:23166809; IPI with AT5G42190 PMID:23166809
- CYCA2;3: enables, IPI with AT1G01880 PMID:20706207; IPI with APX1 PMID:20706207; IPI with AT1G57720 PMID:20706207; IPI with PPR336 PMID:20706207; 6 more
- ATCSA-1: enables, IPI with DDB1A PMID:20128879
- RABE1e: enables, IPI with PIP5K2 PMID:19903693
- CSR1: enables, IPI with AT2G31810, VAT1 PMID:28388946
- PAB4: enables, IPI with ERD15 PMID:22118612
- SWEET12: enables, IPI with SWEET17 PMID:24027245; IPI with AtVEX1 PMID:24027245; IPI with SWEET11 PMID:24027245
- PTM (PHD type transcription factor with transmembrane domain protein (PTM)): enables, IPI with RCN1 PMID:16640601; IPI with PP2AA3 PMID:16640601; IPI with CHR11 PMID:21934661
- GRF1: enables, IPI with AN3 PMID:15326298; IPI with GIF2 PMID:15326298; IPI with TCP10 PMID:21245844; IPI with AN3 PMID:28650476; 8 more
- AT2G24700: enables, IPI with AT3G18960 PMID:28650476
- VPS15: enables, IPI with VPS34 PMID:22361507
- VPS46.2: enables, IPI with EXT-like PMID:19304934; IPI with SKD1 PMID:19304934; IPI with EXT-like PMID:20663085; IPI with SKD1 PMID:20663085
- PEX11B: enables, IPI with ARC5 PMID:20179140; IPI with FIS1B PMID:20179140
- OTP82: enables, IPI with AT3G20930 PMID:23487777; IPI with VAR3 PMID:25768119
- ABCB1: enables, IPI with TWD1 PMID:14517332
- AT3G12910: enables, IPI with ERF4 PMID:28650476; IPI with AT5G12980 PMID:28650476; IPI with IAA15 PMID:32612234; IPI with IAA16 PMID:32612234; 13 more
- PEX1: enables, IPI with PEX6 PMID:21487094
- RSZ22a: enables, IPI with RSZ21 PMID:32612234
- SMO1-2: enables, IPI with ACBP1 (occurs in endoplasmic reticulum) PMID:29288621
- FBH3: enables, IPI with AT2G33510 PMID:26745719; IPI with OST1 PMID:27227462; IPI with SNRK2.2 PMID:28438792; IPI with SNRK2.3 PMID:28438792; 2 more
- NSN1: enables, IPI with AT3G22660 PMID:26163696; IPI with AT5G14520 PMID:26163696
- PLDBETA1: enables, IPI with GRF2 PMID:19452453
- PHYE: enables, IPI with PHYB PMID:15273290; IPI with PHYD PMID:15273290; IPI with PHYB PMID:19286967; IPI with PHYD PMID:19286967
- MEKK1: enables, IPI with MEK1 PMID:16211390; IPI with WRKY53 PMID:17587183; IPI with MEK1 PMID:18982020; IPI with CRLK1 PMID:20724845; 2 more
- WRKY32: enables, IPI with GRF2 PMID:19452453
- HAG1: enables, IPI with ADA2B PMID:16603259; IPI with ADA2A PMID:16603259; IPI with AT1G71730 PMID:17151888; IPI with ADA2B PMID:21798944; 1 more
- HIS4: enables, IPI with VIM1 PMID:17242155; IPI with MBD9 PMID:19419532; IPI with ESC PMID:24218605
- G6PD3: enables, IPI with GRF2 PMID:19452453; IPI with PYL6 PMID:32612234
- RAE1: enables, IPI with DDB1A PMID:18223036; IPI with RAE1 PMID:21189294
- WRKY54: enables, IPI with WRKY30 PMID:22268143; IPI with BIN2 PMID:28576847; IPI with BES1 PMID:28576847; IPI with NAP1;1 PMID:32612234
- AT1G48210: enables, IPI with CLV1 (occurs in plasma membrane) PMID:33909893; IPI with PYR1 PMID:35388459; IPI with PYL2 PMID:35388459; IPI with PYL1 PMID:35388459; 1 more
- SAUR19: enables, IPI with AT5G02760 PMID:24858935; IPI with AT4G38520 PMID:24858935; IPI with AT3G51370 PMID:24858935
- DREB2A: enables, IPI with DRIP2 PMID:18552202; IPI with DRIP1 PMID:18552202; IPI with RCD1 PMID:19548978; IPI with PFT1 PMID:21536906; 6 more
- AT3G02890: enables, IPI with CPL2 PMID:28808009; IPI with AT4G11560 PMID:28808009; IPI with AT5G11470 PMID:28808009; IPI with CPL2 PMID:33277495; 2 more
- KEG: enables, IPI with ABI5 PMID:17194765; IPI with EDR1 PMID:21343429; IPI with EDR1 PMID:23192225; IPI with MKK4 PMID:32877006; 1 more
- FZF (Zinc finger protein 622): enables, IPI with AT2G44860 PMID:24603461; IPI with STV1 PMID:24603461; IPI with RPL24A PMID:24603461; IPI with ATG2 PMID:24603461; 1 more
- AT5G44260: enables, IPI with RD21A PMID:26978070; IPI with AT3G63210 PMID:26978070
- ASIL1: enables, IPI with AT5G05550 PMID:28650476; IPI with AT3G58630 PMID:28650476; IPI with AT3G11100 PMID:28650476; IPI with TDF1 PMID:32612234
- AT5G39790: enables, IPI with UniProtKB:Q6NPM7 PMID:21798944; IPI with GBSS1 PMID:25710501
- AT5G18370: enables, IPI with AT4G12010 PMID:28407487
- SIGA: enables, IPI with SIB1 PMID:11943170; IPI with CSK PMID:23754813
- NAC007 (NAC 007): enables, IPI with NAC083 PMID:20388856
- AT3G05500: enables, IPI with PRA7, NUDT3, EIF2, MSR1 PMID:29083105
- PSRP3/1: enables, IPI with FER1 PMID:32612234; IPI with DRNL PMID:32612234
- AT5G50010: enables, IPI with CPUORF7 PMID:28650476; IPI with AT1G29950 PMID:28650476; IPI with LHW PMID:40963835
- ORC1A: enables, IPI with ABAP1 PMID:18818695; IPI with AT4G16630 PMID:20706207; IPI with EIF2 BETA PMID:20706207; IPI with TIF3B1 PMID:20706207
- AT2G41160: enables, IPI with AT1G17780 PMID:29313416; IPI with AT2G32240 PMID:30606781
- AT2G19400: enables, IPI with AT4G19045, MOB1-like PMID:33215783
- BEH2: enables, IPI with ATSK12, FUS6, BIN2 PMID:37926922
- AT3G45430: enables, IPI with LecRK-I.9 PMID:32345768
- AT1G12790: enables, IPI with SHOC1 PMID:21771883
- AT1G67120: enables, IPI with AT5G14520 PMID:30755475
- KAC2: enables, IPI with CDC2 PMID:15247388; IPI with KAC2 PMID:15247388
- FZR2: enables, IPI with AT1G06590 PMID:20706207; IPI with AT1G52360 PMID:20706207; IPI with APC2 PMID:20706207; IPI with HBT PMID:20706207; 20 more
- PME1: enables, IPI with S1P PMID:19144003
- GRF3: enables, IPI with GIF3 PMID:28650476; IPI with GAI PMID:32060178; IPI with RGA1 PMID:32060178; IPI with SAM-2 PMID:21094157; 17 more
- AT5G26190: enables, IPI with MYB51 PMID:25049362
- CCMFN2: enables, IPI with CCMH PMID:16236729; IPI with CYTC-1 PMID:18644794; IPI with ccmFC PMID:18644794; IPI with AT5G40810 PMID:18644794; 2 more
- AT5G12980: enables, IPI with BBX12 PMID:28650476; IPI with RFI2 PMID:28650476; IPI with TCP10 PMID:28650476; IPI with ATAUX2-11 PMID:28650476; 24 more
- MCM3: enables, IPI with ETG1 PMID:18528439
- AT2G38630: enables, IPI with FBS1 PMID:34686037
- ALY3: enables, IPI with SNL1 PMID:19962994
- AT5G67510 (Translation protein SH3-like family protein): enables, IPI with GRF2 PMID:19452453
- BBX10: enables, IPI with NF-YC8 PMID:28650476; IPI with COP1 PMID:29187570; IPI with SPA1 PMID:29187570; IPI with CO PMID:29187570
- SERK1: enables, IPI with GRF6 (occurs in plasma membrane) PMID:15592873; IPI with CDC48 (occurs in plasma membrane) PMID:15592873; IPI with BRI1 (occurs in plasma membrane) PMID:16473966; IPI with CDC48 (occurs in plasma membrane) PMID:16473966; 22 more
- FHL: enables, IPI with FHY1 PMID:16045472; IPI with PHYA PMID:16861711; IPI with PHYA PMID:19208901; IPI with HFR1 PMID:19482971; 3 more
- TRB1: enables, IPI with UniProtKB:Q6NKX5 PMID:15589838; IPI with TRB2 PMID:15589838; IPI with TRB3 PMID:15589838; IPI with UniProtKB:Q6NKX5 PMID:18387366; 3 more
- AT5G03320: enables, IPI with FLS2 PMID:27208222
- DI19: enables, IPI with CPK4 PMID:16438971; IPI with CDPK2 (occurs in nucleus) PMID:16438971; IPI with CPK4 PMID:19130088; IPI with CDPK2 (occurs in nucleus) PMID:19130088
- AT5G06770: enables, IPI with UBA1A PMID:32612234
- CYP59: enables, IPI with NRPB1 PMID:16497658; IPI with RS40 PMID:16497658; IPI with SCL33 (occurs in nucleus) PMID:16497658
- CESA4: enables, IPI with IRX1 PMID:19258017; IPI with IRX3 PMID:19258017; IPI with AT2G41770 PMID:27277162; IPI with AT3G57420 PMID:27277162; 1 more
- cpHsc70-2: enables, IPI with TIC110 PMID:20484004; IPI with HSP93-III PMID:20484004; IPI with TIC40 PMID:20484004
- BRM: enables, IPI with SEP3 PMID:22323601; IPI with LFY PMID:22323601; IPI with MP PMID:26460543; IPI with EMB1135 PMID:27680998; 2 more
- PIR121: enables, IPI with GRL PMID:15294869; IPI with GRL PMID:15296760; IPI with GRL PMID:17267444
- SIM: enables, IPI with PPR336 PMID:20706207; IPI with CKS2 PMID:20706207; IPI with CDKB1;1 PMID:20706207; IPI with AT4G25550 PMID:20706207; 1 more
- HSP81-2: enables, IPI with PBS2 PMID:14592967; IPI with CAM7 PMID:17360592; IPI with CAM6 PMID:17360592; IPI with CAM9 PMID:17360592; 3 more
- MDH: enables, IPI with FTSH12 PMID:30309901; IPI with emb2458 PMID:30309901; IPI with EMB2083 PMID:30309901; IPI with FtsHi1 PMID:30309901; 2 more
- PAG1: enables, IPI with MYB73 PMID:32612234
- AT1G55950: enables, IPI with AT1G20910 PMID:28650476
- CKI1: enables, IPI with AHP3 PMID:10930573; IPI with AHP2 PMID:10930573
- AT1G63480 (AT hook motif DNA-binding family protein): enables, IPI with ATAF2 PMID:24218605; IPI with SOB3 PMID:24218605; IPI with ESC PMID:24218605; IPI with BRX PMID:32612234
- AT1G11960: enables, IPI with BIK1 PMID:32846426
- BPM6: enables, IPI with BPM1 PMID:15618422; IPI with CUL3 PMID:15772280; IPI with RAP2.4 PMID:19843165; IPI with MYB56 PMID:25343985
- AT5G42310: enables, IPI with PDE338 PMID:30962391
- SCD1: enables, IPI with FLS2 PMID:20472560
- CRF6: enables, IPI with CRF7 PMID:21705390; IPI with CRF8 PMID:21705390; IPI with CRF5 PMID:21705390; IPI with CRF6 PMID:21705390; 5 more
- AT5G05550: enables, IPI with UniProtKB:P15597 PMID:26571494; IPI with EIN2 PMID:27694846
- MYB88: enables, IPI with RBR1 PMID:24571519
- AT2G31985: enables, IPI with AT1G29680 PMID:21798944
- AT5G50000: enables, IPI with HT1 PMID:29101334; IPI with AT3G01490 PMID:29101334; IPI with AT4G14480 PMID:31904040; IPI with PHOT1 PMID:31904040; 2 more
- DRB4: enables, IPI with DCL4 PMID:15821876; IPI with HYL1 PMID:15821876; IPI with DRB5 PMID:15821876
- SIP3: enables, IPI with CBL1 PMID:11115898; IPI with CBL3 PMID:11115898; IPI with CBL2 PMID:11230129; IPI with CBL3 PMID:11230129; 6 more
- ACBP5: enables, IPI with ACBP4 PMID:32612234
- FD: enables, IPI with FT PMID:16099979; IPI with BZIP27 PMID:16099979; IPI with FT PMID:16099980; IPI with FT PMID:19656342
- AT4G14310: enables, IPI with AT1G16520 PMID:20706207; IPI with AT1G56080 PMID:20706207; IPI with PMH1 PMID:20706207; IPI with CDC2 PMID:20706207; 3 more
- NF-YB3: enables, IPI with NF-YA4 PMID:21798944; IPI with NF-YC11 PMID:21798944; IPI with NF-YC10 PMID:21798944; IPI with NF-YC10 PMID:25490919; 7 more
- ICK1: enables, IPI with CDC2 (occurs in nucleus) PMID:10758489; IPI with CDC2 (occurs in nucleus) PMID:11449057; IPI with CDC2 (occurs in nucleus) PMID:12569402; IPI with CDC2 (occurs in nucleus) PMID:16766674; 5 more
- AT5G39250: enables, IPI with SKP1 PMID:23166809; IPI with SK9 PMID:23166809; IPI with AT5G42190 PMID:23166809
- RAB7B: enables, IPI with VPS35A PMID:23362252; IPI with VPS35A PMID:31570580
- AT2G15560: enables, IPI with DCP1 PMID:34791434; IPI with VCR PMID:34791434; IPI with VCS PMID:34791434; IPI with LBA1 PMID:34791434
- EIF4E: enables, IPI with LOX2 PMID:11117257; IPI with AT5G42950 PMID:28362261; IPI with MYB73 PMID:32612234
- AT1G63100: enables, IPI with AT2G41710 PMID:35351906
- AGL6: enables, IPI with AGL16 PMID:15805477; IPI with AGL15 PMID:15805477; IPI with AGL72 PMID:35790878; IPI with AGL71 PMID:35790878
- TUB4 (tubulin beta chain 4): enables, IPI with PLP3a PMID:18390592
- WIP2: enables, IPI with WIP1 (occurs in nucleus) PMID:17600715; IPI with SUN1 PMID:22270916; IPI with SUN2 PMID:22270916; IPI with AT3G63480 PMID:25330379; 4 more
- AGL104: enables, IPI with AGL30 PMID:19211705; IPI with AGL65 PMID:19211705; IPI with AGL94 PMID:28650476; IPI with AGL65 PMID:28650476
- UAP56b (DEAD/DEAH box RNA helicase family protein): enables, IPI with AT5G02530 PMID:23555998; IPI with MOS11 PMID:23555998
- RABC2A: enables, IPI with MYA2 PMID:18703495
- ETR2: enables, IPI with CTR1 PMID:12177468; IPI with ETR1 PMID:18577522; IPI with ECIP1 PMID:21631530
- ycf1: enables, IPI with GRF2 PMID:19452453; IPI with Tic20-I PMID:23372012; IPI with AT5G01590 PMID:23372012; IPI with emb1211 PMID:23372012
- SHL1 (PHD finger family protein / bromo-adjacent homology (BAH) domain-containing protein): enables, IPI with HDA6 PMID:25281686; IPI with AT4G26630 PMID:25387881; IPI with ATXR5 PMID:28650476
- AT1G09060: enables, IPI with RDR2 PMID:26119694; IPI with CMT3 PMID:26798133
- DRD1: enables, IPI with DMS3 PMID:20409711; IPI with RDM1 PMID:20409711; IPI with SUVH2 PMID:24463519; IPI with SUVH2 PMID:24465213
- FMA: enables, IPI with RBR1 PMID:24571519; IPI with RBR1 PMID:25303364
- BRK1: enables, IPI with AT2G34150 PMID:15534215; IPI with WAVE2 PMID:15534215; IPI with SCAR2 PMID:16043432; IPI with SCAR2 PMID:17267444; 2 more
- RPP4: enables, IPI with RSH1 PMID:11846877
- ARF9: enables, IPI with AXR3 PMID:21734647; IPI with IAA10 PMID:21734647; IPI with IAA34 PMID:21734647; IPI with IAA28 PMID:21734647; 11 more
- AT1G48590: enables, IPI with FER PMID:36527240
- ACDO1: enables, IPI with AT1G79600 PMID:23673981
- IND: enables, IPI with CXIP2 PMID:21798944; IPI with AT5G27690 PMID:32612234; IPI with AT1G77770 PMID:32612234; IPI with CXIP2 PMID:32612234; 10 more
- CPK23 (calcium-dependent protein kinase 23): enables, IPI with OZS1 PMID:20385816
- BPM1: enables, IPI with BPM6 PMID:15618422; IPI with BPM3 PMID:15618422; IPI with BPM5 PMID:15618422; IPI with CUL3B PMID:15618422; 13 more
- AT5G48630: enables, IPI with ABI5 PMID:36173345
- SNX1: enables, IPI with BLOS2 PMID:20971704; IPI with BLOS1 PMID:20971704; IPI with SNX2b (occurs in cytoplasm) PMID:21156856; IPI with SNX2a (occurs in cytoplasm) PMID:21156856
- SRF3 (STRUBBELIG-receptor family 3): enables, IPI with GSO1 PMID:29320478; IPI with PRK1 PMID:29320478; IPI with AT1G27190 PMID:29320478; IPI with ER PMID:29320478; 4 more
- AGL86: enables, IPI with AT4G01460 PMID:28650476
- AT5G24100: enables, IPI with AT1G74360 PMID:29320478; IPI with MRH1 PMID:29320478; IPI with AT4G37250 PMID:29320478; IPI with TMK1 PMID:29320478; 4 more
- BRC1 (TCP family transcription factor): enables, IPI with AT4G03250 PMID:28650476; IPI with AT5G26749 PMID:28650476; IPI with RVE2 PMID:28650476; IPI with WOX4 PMID:28650476; 2 more
- ccmFC: enables, IPI with ccmFN2 PMID:18644794; IPI with WTF9 PMID:30289547
- DEG1: enables, IPI with PTAC16 PMID:21877139
- EMB2754: enables, IPI with RABG3B PMID:29463724; IPI with VPS11 PMID:29463724
- TUB3 (tubulin beta chain 3): enables, IPI with PLP3a PMID:18390592
- RCAR3: enables, IPI with HAB1 PMID:19624469; IPI with ABI2 PMID:19769575; IPI with ABI1 PMID:19769575; IPI with ABI1 PMID:19874541; 34 more
- AT5G10530: enables, IPI with ABCG40 PMID:26011556
- PLC2: enables, IPI with RBOHD PMID:28827453
- AT4G32190: enables, IPI with AT1G27070 PMID:29866647; IPI with SS4 PMID:30055112
- AT1G29160: enables, IPI with AT3G11100 PMID:28650476
- AT4G20450: enables, IPI with AT4G37250 PMID:29320478; IPI with NIK3 PMID:29320478; IPI with AT5G01890 PMID:29320478
- ycf3: enables, IPI with CEST PMID:20807881
- PRA1.B2: enables, IPI with PRA1.B5 PMID:21798944
- EXO70H7: enables, IPI with MYB73 PMID:32612234; IPI with KNAT1 PMID:32612234; IPI with HSL1 PMID:32612234; IPI with TIFY8 PMID:32612234; 1 more
- CYCD1;1: enables, IPI with CDKB2;1 PMID:12857813
- SEP3: enables, IPI with SHP2 PMID:14555696; IPI with SHP1 PMID:14555696; IPI with STK PMID:14555696; IPI with AG PMID:14555696; 29 more
- JR1: enables, IPI with GRP7 PMID:26392261
- RLP51: enables, IPI with AT1G27190, BAK1 PMID:40685082
- AT2G40130: enables, IPI with AT3G03990 PMID:26546446; IPI with DWA1 PMID:37759806
- ICK6: enables, IPI with CDC2 PMID:11449057; IPI with AT1G06070 PMID:20706207; IPI with AT1G14810 PMID:20706207; IPI with AT2G05830 PMID:20706207; 8 more
- NPSN11: enables, IPI with SYP71 PMID:23515225
- HB30: enables, IPI with HB23 PMID:16428600; IPI with HB25 PMID:16428600; IPI with HB34 PMID:16428600; IPI with HB31 PMID:16428600; 15 more
- AT3G05830: enables, IPI with AT1G09470, AT3G05830, SUN2, SUN1 PMID:27630107; IPI with AT2G40620 PMID:27630107; IPI with AT5G26770 PMID:27630107; IPI with AT1G09470 PMID:27630107; 2 more
- KTF1: enables, IPI with AGO4 PMID:19343051; IPI with AGO4 (occurs in nucleus) PMID:19410546
- CIB5: enables, IPI with CRY2 PMID:24130508
- RAC3: enables, IPI with SPK1 PMID:22683260
- AT1G32530: enables, IPI with XRI1 PMID:19187040; IPI with ATMND1 PMID:19187040; IPI with PP2CA PMID:31436880; IPI with AHG1 PMID:31436880; 1 more
- GAE6: enables, IPI with CPK4 PMID:19130088
- RALFL34: enables, IPI with AT2G21480, ANX1, AT4G39110, ANX2 PMID:29242234
- EMB2804: enables, IPI with TUA6 PMID:16928693
- SR45a: enables, IPI with RS31 PMID:32612234
- ATZW10: enables, IPI with MAG2 PMID:24118572
- NRPE3B: enables, IPI with GRP23 (occurs in nucleus) PMID:16489121
- SPCH: enables, IPI with SCRM2 PMID:18641265; IPI with ICE1 PMID:18641265; IPI with CDC2 PMID:25680231; IPI with RACK1B_AT PMID:32612234
- AT5G66930: enables, IPI with UniProtKB:Q9SCK0 PMID:24563201; IPI with AT4G30790 PMID:24563201
- AT1G27070: enables, IPI with SS4 PMID:28684429; IPI with AT5G03420 PMID:28684429
- RLK4: enables, IPI with AT2G29790 PMID:37485903
- AT1G50410 (SNF2 domain-containing protein / helicase domain-containing protein / zinc finger protein-like protein): enables, IPI with SUVR2 PMID:25420628
- CBL7: enables, IPI with HA2 PMID:30962395
- CIPK25: enables, IPI with KT1 PMID:32053194; IPI with HAI1 PMID:37899482
- BZIP25: enables, IPI with ABI3 PMID:12657652; IPI with bZIP44 PMID:16709202; IPI with GBF6 PMID:16709202; IPI with bZIP1 PMID:16709202; 9 more
- TL29: enables, IPI with UniProtKB:P0AA25 (occurs in chloroplast thylakoid lumen) PMID:20049866
- TOR1: enables, IPI with AT5G49665 PMID:22122664
- HMA4: enables, IPI with GRF2 PMID:19452453
- KU70: enables, IPI with TRP1 PMID:15589838; IPI with WRNEXO PMID:16396834
- CRK19 (cysteine-rich RLK (RECEPTOR-like protein kinase) 19): enables, IPI with AT1G31720 PMID:26930070
- FAR1: enables, IPI with UniProtKB:Q5UBY2 PMID:11889039
- DHS2: enables, IPI with GRF2 PMID:19452453
- EMB1241: enables, IPI with cpHsc70-1 PMID:30927692; IPI with cpHsc70-1 PMID:32038688
- AT3G57580: enables, IPI with SKP1 PMID:23166809; IPI with SK9 PMID:23166809; IPI with AT5G42190 PMID:23166809
- AT3G15120: enables, IPI with AT1G05910 PMID:27273316
- IAA20: enables, IPI with IAA18 PMID:21734647; IPI with ATAUX2-11 PMID:21734647; IPI with IAA5 PMID:21734647; IPI with IAA2 PMID:21734647; 53 more
- AT3G56430: enables, IPI with AT1G18320, TIM50, TIM23-2, TIM44-2 PMID:24653731
- AT2G36026: enables, IPI with TCP14 PMID:28650476
- ATARCA: enables, IPI with eIF6B PMID:21098678; IPI with NUDT7 PMID:22068106; IPI with AT2G44500 PMID:23435172; IPI with WNK8 PMID:25489024
- AT4G21660: enables, IPI with BRX PMID:32612234
- FKBP53: enables, IPI with HTB9, HTB2 PMID:31807785
- AT1G10780: enables, IPI with AT5G42190 PMID:23166809
- PP2-B1: enables, IPI with SK4 PMID:23166809; IPI with SKP1 PMID:23166809; IPI with AT5G42190 PMID:23166809
- AT3G21460: enables, IPI with AHBP-1B PMID:22207719
- CBR: enables, IPI with AKR2 PMID:20215589
- G2484-1: enables, IPI with IMPA-1, IMPA-2 PMID:37676567; IPI with UniProtKB:F4JL11 PMID:37676567; IPI with IMPA-1 PMID:37676567
- AT1G69400 (Transducin/WD40 repeat-like superfamily protein): enables, IPI with AIP3 PMID:20706207; IPI with AT1G65020 PMID:20706207; IPI with AT2G05830 PMID:20706207; IPI with P5CS1 PMID:20706207; 13 more
- CHIP: enables, IPI with PP2A PMID:16640601; IPI with RCN1 PMID:16640601; IPI with PP2AA3 PMID:16640601
- CYCA3;3: enables, IPI with AT1G04810 PMID:20706207; IPI with GRF10 PMID:20706207; IPI with ANNAT1 PMID:20706207; IPI with PPC1 PMID:20706207; 19 more
- RGA1: enables, IPI with SLY1 PMID:15155881; IPI with SLY1 PMID:15161962; IPI with GID1C PMID:16709201; IPI with GID1B PMID:16709201; 62 more
- AT3G28450: enables, IPI with BAK1 PMID:24388849; IPI with BAK1 PMID:24556575
- DRP3A: enables, IPI with ELM1 PMID:18559960; IPI with DRP3B PMID:19144001; IPI with ARC5 PMID:20179140; IPI with LSD1 PMID:28555890
- MAGO: enables, IPI with PYM PMID:16953428; IPI with Y14 PMID:16953428; IPI with MYB73 PMID:32612234
- cpHsc70-1: enables, IPI with TIC110 PMID:20484004; IPI with HSP93-III PMID:20484004; IPI with TIC40 PMID:20484004
- AT5G67610: enables, IPI with RAN2 PMID:25946333; IPI with LINC1 PMID:34822788; IPI with AT4G31430, AT5G46560 PMID:34822788
- AT1G72140: enables, IPI with AT4G23670 PMID:38666306
- AT5G06410: enables, IPI with ISU1 PMID:19865480; IPI with mtHsc70-1 PMID:19865480
- AT5G64180: enables, IPI with TIFY8 PMID:32612234
- NF-YC1: enables, IPI with CO (occurs in nucleus) PMID:17138697; IPI with HDA15 PMID:27876642; IPI with CO (occurs in nucleus) PMID:28650476; IPI with NF-YB12 PMID:28650476; 2 more
- WEE1: enables, IPI with PAB4 PMID:20706207; IPI with DRB2 PMID:20706207; IPI with UBA2A PMID:20706207; IPI with AT3G62930 PMID:20706207; 2 more
- MYB56: enables, IPI with BES1 PMID:24981610; IPI with BPM6 PMID:25343985; IPI with BPM3 PMID:25343985; IPI with BPM5 PMID:25343985; 3 more
- DJ1A: enables, IPI with GPX2 PMID:20406884; IPI with CSD1 PMID:20406884
- AT3G56370: enables, IPI with AT5G12900 PMID:15618632; IPI with AT5G63710 PMID:29320478
- GTE7 (global transcription factor group E7): enables, IPI with AT3G06660 PMID:40702784
- RAC6: enables, IPI with SPK1 PMID:17267444; IPI with SPK1 PMID:18308939
- PSAL: enables, IPI with PSAO PMID:15169790
- AT4G16355: enables, IPI with MED19A PMID:28400491
- AT4G27280: enables, IPI with ICR1 PMID:31295257
- HEMA1: enables, IPI with FLU PMID:12459457; IPI with FLU PMID:15584960; IPI with PGR7 PMID:22180625; IPI with FLU PMID:22212719; 1 more
- OBE2: enables, IPI with UniProtKB:Q84TI3 PMID:19392692; IPI with TTA1 PMID:19392692; IPI with OBE1 PMID:19392692
- VIP3: enables, IPI with DDB1A PMID:18223036; IPI with DDB1B PMID:18223036
- AT3G45930: enables, IPI with VIM1 PMID:17242155; IPI with MBD9 PMID:19419532; IPI with ESC PMID:24218605
- AT2G43610: enables, IPI with KAI2 PMID:32612234
- CHR17: enables, IPI with HB-1 PMID:22694359; IPI with EMB1135 PMID:27680998; IPI with AT1G18950, AT1G67780, AT1G67780, AT5G08630 PMID:32358072
- AT3G20640: enables, IPI with AT1G03040 PMID:28650476
- PIF4: enables, IPI with PHYB PMID:12006496; IPI with RGA1 PMID:18216857; IPI with GRF2 PMID:19452453; IPI with HFR1 PMID:19851283; 12 more
- AT3G26540: enables, IPI with RGF2 PMID:27001831; IPI with RGF3 PMID:27001831; IPI with RGF4 PMID:27001831; IPI with AT3G60650 PMID:27001831; 2 more
- AT5G63220: enables, IPI with AT1G01910 PMID:28096354
- AT2G20330: enables, IPI with DDB1A PMID:32314481
- PDE247: enables, IPI with AT2G15690 PMID:28760958; IPI with emb1796 PMID:28760958
- bHLH071: enables, IPI with FRU PMID:28650476
- AT1G55460: enables, IPI with SPL7 PMID:24335506
- AT4G17950: enables, IPI with MPK6 PMID:33419940; IPI with MPK3 PMID:33419940
- AT2G29970: enables, IPI with AT3G03990 PMID:26546446; IPI with DWA1 PMID:37759806
- HDG12: enables, IPI with BBM PMID:25564655
- SLY1: enables, IPI with GAI PMID:15155881; IPI with RGA1 PMID:15155881; IPI with AT5G42190 PMID:15161962; IPI with GAI PMID:15161962; 10 more
- AT5G42050: enables, IPI with CRY2 PMID:28633330; IPI with FYPP3 PMID:29175650
- ZFP2: enables, IPI with DOF4.7 PMID:20466844
- VIP1: enables, IPI with RefSeq:NP_059819 PMID:11432846; IPI with UniProtKB:P0A3W8 PMID:11432846; IPI with UniProtKB:P08062 PMID:12124400; IPI with IMPA-1 PMID:12124400; 12 more
- LUG (transcriptional corepressor LEUNIG): enables, IPI with SEU PMID:15277686; IPI with AGL24 PMID:16679456; IPI with AP1 PMID:16679456; IPI with SEU PMID:16679456; 10 more
- TGA4: enables, IPI with NPR1 PMID:12953119; IPI with TGA10 PMID:16731568; IPI with TGA9 PMID:16731568; IPI with CO PMID:18587275; 2 more
- AT5G52880: enables, IPI with AT5G42190 PMID:23166809
- CAM8: enables, IPI with IQD1 PMID:23204523; IPI with PEN3 PMID:26315018; IPI with AT2G01210 PMID:27014878
- STY8: enables, IPI with MKK7 PMID:38059690
- FAS2: enables, IPI with FAS1, MSI1 PMID:11163246
- IDH-III: enables, IPI with GRF1 PMID:22104211; IPI with GRF3 PMID:22104211; IPI with GRF8 PMID:22104211

Identifier: GO:0005515
Synonyms: protein amino acid binding
Parent terms: is a binding
Child terms with annotated genes: SNARE binding (74); signaling receptor binding (118); calmodulin binding (188); profilin binding (2); cytoskeletal protein binding (357); transcription factor binding (44); phytochrome binding (4); enzyme binding (368); protein domain specific binding (98); clathrin binding (46); cyclin binding (2); GTP-dependent protein binding (3); heat shock protein binding (43); translation initiation factor binding (16); ubiquitin-like protein binding (90); GTPase activating protein binding (1); histone binding (98); identical protein binding (444); proteoglycan binding (1); phosphatidylinositol 3-kinase binding (2); S100 protein binding (1); dynein intermediate chain binding (3); virion binding (1); protein dimerization activity (722); calcium-dependent protein binding (1); protein kinase A binding (5); protein-folding chaperone binding (52); phosphoprotein binding (18); misfolded protein binding (3); translation elongation factor binding (3); preprotein binding (3); cullin family protein binding (28); modification-dependent protein binding (28)
